# age related macular degeneration

Organism: Drosophila melanogaster
Source: Alliance of Genome Resources disease annotations
Evidence codes: IEA electronic annotation

A degeneration of macula and posterior pole that is characterized by a loss of vision in the center of the visual field (the macula) resulting from damage to the retina and resulting in blurring of the sharp central vision.

Associated genes (3):
- CG9095 (uncharacterized protein): implicated via orthology, IEA based on Cd46 (Mmu)
- HtrA2 (HTRA2-related serine protease): implicated via orthology, IEA based on HTRA1 (Hsa)
- srl (spargel): implicated via orthology, IEA based on Ppargc1a (Mmu)

Further genes annotated to more specific terms (9):
CG45067, Elo68alpha, Elo68beta, Hasp, ldd, LpR1, LpR2, promL, Rx

Identifier: DOID:10871
Synonyms: age related maculopathies; age related maculopathy; senile macular degeneration; senile macular retinal degeneration
Parent terms: is a autosomal dominant disease; is a degeneration of macula and posterior pole
Child terms with annotated genes: Stargardt disease (5); age related macular degeneration 1 (2); age related macular degeneration 2 (1); age related macular degeneration 4 (1); age related macular degeneration 6 (1); age related macular degeneration 7 (1)
